Organism: Homo sapiens
Source: miEAA, miRTarBase mature

microRNAs (59):
- hsa-miR-1257
- hsa-miR-1304-3p
- hsa-miR-1306-5p
- hsa-miR-146a-3p
- hsa-miR-181a-5p
- hsa-miR-181b-5p
- hsa-miR-181c-5p
- hsa-miR-181d-5p
- hsa-miR-1915-3p
- hsa-miR-1976
- hsa-miR-2355-3p
- hsa-miR-296-3p
- hsa-miR-3191-5p
- hsa-miR-329-5p
- hsa-miR-331-3p
- hsa-miR-3613-3p
- hsa-miR-3672
- hsa-miR-371a-5p
- hsa-miR-371b-5p
- hsa-miR-372-5p
- hsa-miR-373-5p
- hsa-miR-376a-3p
- hsa-miR-376b-3p
- hsa-miR-3921
- hsa-miR-4262
- hsa-miR-4277
- hsa-miR-4279
- hsa-miR-4284
- hsa-miR-4433b-5p
- hsa-miR-4449
- hsa-miR-4452
- hsa-miR-4464
- hsa-miR-4646-3p
- hsa-miR-4653-5p
- hsa-miR-4713-5p
- hsa-miR-4722-3p
- hsa-miR-4726-3p
- hsa-miR-4748
- hsa-miR-4772-3p
- hsa-miR-4797-5p
- hsa-miR-498-5p
- hsa-miR-5571-5p
- hsa-miR-5586-3p
- hsa-miR-5692a
- hsa-miR-616-5p
- hsa-miR-629-3p
- hsa-miR-664a-3p
- hsa-miR-6727-3p
- hsa-miR-6747-3p
- hsa-miR-6764-5p
- hsa-miR-6801-3p
- hsa-miR-6810-3p
- hsa-miR-6818-5p
- hsa-miR-6840-3p
- hsa-miR-6864-3p
- hsa-miR-6867-3p
- hsa-miR-6890-3p
- hsa-miR-759
- hsa-miR-873-3p

microRNA set: ZNF487
